Organism: Homo sapiens
Source: Enrichr library DisGeNET
Set type: genes associated with a disease
Resource: https://www.disgenet.org

Genes (88):
- TICAM1 (TIR domain containing adaptor molecule 1)
- PIK3CG (phosphatidylinositol-4,5-bisphosphate 3-kinase catalytic subunit gamma)
- NDUFA5 (NADH:ubiquinone oxidoreductase subunit A5)
- MARCKSL1 (MARCKS like 1)
- NOL3 (nucleolar protein 3)
- PIK3CD (phosphatidylinositol-4,5-bisphosphate 3-kinase catalytic subunit delta)
- IL2 (interleukin 2)
- GJA8 (gap junction protein alpha 8)
- SLC7A9 (solute carrier family 7 member 9)
- IFNA1 (interferon alpha 1)
- IL7 (interleukin 7)
- IL6 (interleukin 6)
- PIK3CA (phosphatidylinositol-4,5-bisphosphate 3-kinase catalytic subunit alpha)
- TRIM21 (tripartite motif containing 21)
- IL1B (interleukin 1 beta)
- PYCARD (PYD and CARD domain containing)
- KIR2DS2 (killer cell immunoglobulin like receptor, two Ig domains and short cytoplasmic tail 2)
- TCN2 (transcobalamin 2)
- TLR9 (toll like receptor 9)
- MMP2 (matrix metallopeptidase 2)
- ISG20 (interferon stimulated exonuclease gene 20)
- HSPA14 (heat shock protein family A (Hsp70) member 14)
- CTSB (cathepsin B)
- PTGS2 (prostaglandin-endoperoxide synthase 2)
- MBL2 (mannose binding lectin 2)
- RABEP2 (rabaptin, RAB GTPase binding effector protein 2)
- IL15 (interleukin 15)
- PPP1R2C (PPP1R2 family member C)
- TYK2 (tyrosine kinase 2)
- CDR3 (Cerebellar degeneration-related autoantigen-3)
- TNFRSF1A (TNF receptor superfamily member 1A)
- IFNA13 (interferon alpha 13)
- TGFB1 (transforming growth factor beta 1)
- HSPA4 (heat shock protein family A (Hsp70) member 4)
- CYP2B6 (cytochrome P450 family 2 subfamily B member 6)
- STS (steroid sulfatase)
- AZIN2 (antizyme inhibitor 2)
- MT-CO2 (mitochondrially encoded cytochrome c oxidase II)
- ACE (angiotensin I converting enzyme)
- FCN2 (ficolin 2)
- MT-CYB (mitochondrially encoded cytochrome b)
- PIK3CB (phosphatidylinositol-4,5-bisphosphate 3-kinase catalytic subunit beta)
- NOS2 (nitric oxide synthase 2)
- IL18 (interleukin 18)
- CCL2 (C-C motif chemokine ligand 2)
- PPARGC1A (PPARG coactivator 1 alpha)
- P2RX7 (purinergic receptor P2X 7)
- CALR (calreticulin)
- MT-CO1 (mitochondrially encoded cytochrome c oxidase I)
- LAMC2 (laminin subunit gamma 2)
- CCR5 (C-C motif chemokine receptor 5)
- ROBO3 (roundabout guidance receptor 3)
- NTRK3 (neurotrophic receptor tyrosine kinase 3)
- MMP9 (matrix metallopeptidase 9)
- IFNG (interferon gamma)
- PPARG (peroxisome proliferator activated receptor gamma)
- TNF (tumor necrosis factor)
- IL17A (interleukin 17A)
- CYP51A1 (cytochrome P450 family 51 subfamily A member 1)
- HSPD1 (heat shock protein family D (Hsp60) member 1)
- GABPA (GA binding protein transcription factor subunit alpha)
- SPINK1 (serine peptidase inhibitor Kazal type 1)
- PRDM6 (PR/SET domain 6)
- ROS1 (ROS proto-oncogene 1, receptor tyrosine kinase)
- ATM (ATM serine/threonine kinase)
- PPBP (pro-platelet basic protein)
- TLR3 (toll like receptor 3)
- MUC2 (mucin 2, oligomeric mucus/gel-forming)
- CTSL (cathepsin L)
- MYD88 (MYD88 innate immune signal transduction adaptor)
- LMLN (leishmanolysin like peptidase)
- TRIM69 (tripartite motif containing 69)
- KIR2DL2 (killer cell immunoglobulin like receptor, two Ig domains and long cytoplasmic tail 2)
- TNFRSF1B (TNF receptor superfamily member 1B)
- NFE2L2 (NFE2 like bZIP transcription factor 2)
- PPARGC1B (PPARG coactivator 1 beta)
- IL2RA (interleukin 2 receptor subunit alpha)
- TLR4 (toll like receptor 4)
- IFIH1 (interferon induced with helicase C domain 1)
- DDX39B (DExD-box helicase 39B)
- PLAAT4 (phospholipase A and acyltransferase 4)
- ABCB7 (ATP binding cassette subfamily B member 7)
- KRT8 (keratin 8)
- HLA-A (major histocompatibility complex, class I, A)
- IL10 (interleukin 10)
- MAVS (mitochondrial antiviral signaling protein)
- TCP1 (t-complex 1)
- SH2D1A (SH2 domain containing 1A)

Set: Chagas Disease
